# PPARD (peroxisome proliferator activated receptor delta)

Organism: Homo sapiens
Source: ChEA3 tissue library, liver
Content: genes co-expressed with the factor in samples of this tissue

Co-expressed genes (300):
CSNK1D DVL3 SAMD4B GDI1 CEP170B PLXNA3 PTPN23 LEMD2 TESK1 PLBD2 GOLGA2 ZMIZ2 DLGAP4 ATXN2L PIP5K1C RHBDF1 GAK BCL9L WIZ CCDC120 SIN3B KLC2 WDR6 DMPK PACS2
GLIS2 FBRS GGA3 PLXNA1 POFUT2 TNPO2 BAG6 GSK3A CYTH2 MAPK8IP3 BICRA MARK4 TFE3 LZTR1 ANO8 BRD2 TMEM214 SUPT5H CAPNS1 CDC42BPG FBXL6 PLOD3 LRCH4 RRBP1 TPCN1
UBQLN4 SEC24C CNOT3 AP3D1 MED15 ACAP3 MEF2D ATF6B SLC12A9 TBC1D10B ZSWIM4 FOXP4 HMGXB3 INTS11 SMURF1 PHC2 BRPF3 RIC8A TEAD3 MAPK13 SCRIB PRKCSH ZNF783 NECTIN1 PPP1R37
AGAP3 SEC61A1 PCNX3 SLC39A7 SUN1 CUL7 SF1 TAOK2 POM121C COPG1 BCAM DHX34 CABLES2 SMG5 SMPD4 NPLOC4 U2AF2 MARK2 MAPK12 CALR DLG5 ZNF335 MEN1 ATP2A2 ITPKC
SYNGAP1 MAPKAPK2 SLC12A4 MAU2 DGCR2 CSNK1E DGKQ INF2 TRAPPC14 UPF1 PBX2 GPSM1 GNB1 PAQR6 CEACAM19 NCDN ARHGEF17 CRTC1 FAM219A PTOV1 CHKB-CPT1B PLEKHG2 NHSL3 LAMB2 RP5-1187M17.10
SOX4 SKI CC2D1A PPP1R12C LASP1 FHIP2B DAPK3 AXIN1 YKT6 KCND1 KIFC2 PLEKHA7 SBF1 STRN4 HDAC10 AGRN CDK11B SCAMP4 ATG4B VPS37C ARHGEF11 UBA1 RGP1 MINK1 GIGYF1
DDR1 DAB2IP FSCN2 NECTIN2 EMC10 ZSWIM8 ASXL1 AP5Z1 PRKD2 DVL1 MEGF8 ELFN2 AKAP17A PLCB3 DUSP7 SH3GL1 DCTN1 HDAC7 RAB11FIP4 TUBGCP6 DOT1L CC2D1B SKIC2 RHBDF2 ABCC10
ZNF532 SMTN ENTPD6 ADCY6 NPIPA1 BTN2A1 CDH24 SNX33 TECPR1 TMEM94 MED26 FASTK MROH1 CIC SETD1A SF3B2 PI4KA FSTL3 NISCH SEMA4C SPSB1 MMP15 SLC45A4 ZSCAN12P1 MOGS
TOP3B AKAP8L ATAT1 P4HB SCX PPIL2 ACIN1 MUS81 EME2 GNL1 ZFAND3 SIPA1L3 EDC4 ZNF213 ALS2CL MAST2 PRRC2A KDM5C INPPL1 ANKRD53 TMEM184B SCAF1 MAN2B1 FAM50A REPIN1
PIGG CD2BP2 NOL6 PACS1 MSTO1 LMF2 SLC25A29 SRRM2 CSF1 KRABD3 PLD2 CLSTN1 CNOT12 LRRC8A DENND4B AKAP8 NOTCH3 CHMP4B TJAP1 CHPF2 MAP3K10 ZFHX2 PPP2R5B MBD1 CHST3
EPHB4 CAPN1 RELA LIMK1 FUS SCYL1 GSE1 ZDHHC9 PGAP6 SDF4 GBF1 ZNF319 CDK11A SACK1G SH3BP4 PLEKHG5 JAG2 RP11-514P8.6 RUSC2 WASH2P BCORL1 TAF1C MYO9B PPRC1 ANKS6
CBFA2T2 RGL3 ZNF865 EXOC7 MTCH1 CLK2 FAM131A TCF7L1 TPRN TSPYL2 ZBTB12 DNAJB5 CD276 SRRT SHC1 TBKBP1 ZNF598 LLGL2 CUEDC1 CPSF1 PRPF40B CACTIN ZNF165 TEP1 ZBTB17
